# sigirr

Organism: Homo sapiens
Source: Harmonizome dataset GeneRIF Biological Term Annotations
Set type: biological term
Association: gene-biological term associations from literature-supported statements describing functions of genes
Measurement: association by literature curation

single immunoglobulin and toll-interleukin 1 receptor (TIR) domain.  (NCBI Entrez Gene Database, 59307)

Genes (10):
- TLR4 (toll like receptor 4)
- TLR9 (toll like receptor 9)
- PALM3 (paralemmin 3)
- TLR7 (toll like receptor 7)
- SP1 (Sp1 transcription factor)
- NFKB1 (nuclear factor kappa B subunit 1)
- IRAK3 (interleukin 1 receptor associated kinase 3)
- SIGIRR (single Ig and TIR domain containing)
- IL1R1 (interleukin 1 receptor type 1)
- TLR5 (toll like receptor 5)
